Organism: Drosophila melanogaster
Source: FlyBase gene groups

Members (4):
CG17139, CG17140, porin, Porin2

Gene group: Mitochondrial porins (VDAC)
Identifier: FBgg0001950
Parent terms: subgroup of Voltage-gated ion channel subunits (VGIC); subgroup of Channels and pores (TMCAP)
